Organism: Aspergillus nidulans FGSC A4
Source: Gene Ontology annotations
Aspect: biological process
Evidence codes: IEA electronic annotation

Genes annotated directly (1):
- ANIA_09467 (protein phosphatase 2A regulatory subunit RTS1): involved in, IEA

Further genes annotated to more specific terms (1):
ANIA_07499

GO term: establishment of protein localization to chromosome
The directed movement of a protein to a specific location on a chromosome.
Identifier: GO:0070199
Synonyms: establishment of protein localisation to chromosome
Parent terms: is a establishment of protein localization to organelle
Child terms with annotated genes: establishment of protein localization to chromatin (1)
